microRNA set: VDAC3
Species: Homo sapiens
Database: miEAA, miRTarBase mature

microRNAs (2):
hsa-miR-186-3p hsa-miR-196a-5p
